Organism: Saccharomyces cerevisiae S288C
Source: Gene Ontology annotations
Aspect: molecular function
Evidence codes: IEA electronic annotation; IMP mutant phenotype

Genes annotated directly (1):
- DUS3: enables, IMP PMID:14970222; IEA

GO term: tRNA-dihydrouridine47 synthase activity
Catalysis of the reaction: a 5,6-dihydrouracil47 in tRNA + NAD(P) = H+ + a uracil47 in tRNA + NAD(P)H.
Identifier: GO:0102265
Parent terms: is a tRNA dihydrouridine synthase activity
